Cell type: Innate lymphoid cell, Stomach
Species: Mus musculus
Database: CellMarker 2.0
Cell Ontology: CL:0001065
Papers: Group 2 Innate Lymphoid Cells Coordinate Damage Response in the Stomach. Gastroenterology 2020 (PMID 32891625)
Tissue: Stomach
Condition: normal

Marker genes (8):
- Gata3 (GATA binding protein 3): experiment (PMID 32891625)
- Rora (RAR-related orphan receptor alpha): experiment (PMID 32891625)
- II7r: experiment (PMID 32891625)
- II1rl1: experiment (PMID 32891625)
- II17rb: experiment (PMID 32891625)
- II2rg: experiment (PMID 32891625)
- II2ra: experiment (PMID 32891625)
- Icos (inducible T cell co-stimulator): experiment (PMID 32891625)
